gamma-glutamylcyclotransferase activity
Xenopus tropicalis, Gene Ontology annotations

Catalysis of the reaction: (5-L-glutamyl)-L-amino acid = 5-oxoproline + L-amino acid.

Identifier: GO:0003839
Synonyms: (5-L-glutamyl)-L-amino-acid 5-glutamyltransferase (cyclizing); gamma-glutamyl-amino acid cyclotransferase activity; gamma-L-glutamylcyclotransferase activity; L-glutamic cyclase activity
Parent terms: is a amidine-lyase activity
Aspect: molecular function
Evidence codes: IBA biological aspect of ancestor; IEA electronic annotation

Genes annotated directly (3):
- chac2 (ChaC, cation transport regulator homolog 2): enables, IEA
- chac1 (ChaC glutathione-specific gamma-glutamylcyclotransferase 1): enables, IEA
- ggct (gamma-glutamylcyclotransferase): enables, IEA; IBA
